microRNA set: COPII vesicle coating
Species: Homo sapiens
Database: miEAA, miRPathDB GO Biological process mature

microRNAs (3):
- hsa-miR-152-3p
- hsa-miR-15b-5p
- hsa-miR-376c-3p
